4',7-DIMETHOXY-5-HYDROXYGENISTEIN
Homo sapiens, DGIdb

Targets (9):
- CYP1A2 (cytochrome P450 family 1 subfamily A member 2): DTC
- CYP2D6 (cytochrome P450 family 2 subfamily D member 6 (gene/pseudogene)): DTC
- NFKB1 (nuclear factor kappa B subunit 1): DTC
- NFKB2 (nuclear factor kappa B subunit 2): DTC
- NPC1 (NPC intracellular cholesterol transporter 1): DTC
- RAB9A (RAB9A, member RAS oncogene family): DTC
- RELA (RELA proto-oncogene, NF-kB subunit): DTC
- SMN1 (survival of motor neuron 1, telomeric): DTC
- SMN2 (survival of motor neuron 2, centromeric): DTC
